Gene list: CTSB
Organism: Homo sapiens
Source: Harmonizome dataset MSigDB Cancer Gene Co-expression Modules
Set type: co-expressed gene
Association: gene-gene associations by co-expression of genes across collections of microarray samples
Measurement: gene expression by microarray or RNA-seq
cathepsin B. The protein encoded by this gene is a lysosomal cysteine proteinase composed of a dimer of disulfide-linked heavy and light chains, both produced from a single protein precursor. It is also known as amyloid precursor protein secretase and is involved in the proteolytic processing of amyloid precursor protein (APP). Incomplete proteolytic processing of APP has been suggested to be a causative factor in Alzheimer disease, the most common cause of dementia. Overexpression of the encoded protein, which is a member of the peptidase C1 family, has been associated with esophageal adenocarcinoma and other tumors. At least five transcript variants encoding the same protein have been found for this gene. [provided by RefSeq, Jul 2008] (NCBI Entrez Gene Database, 1508)
Link: http://www.broadinstitute.org/gsea/msigdb/cards/MORF_CTSB

Genes (190):
JADE3, CDKL5, FLJ16124, EXOC4, KCNA5, CALN1, ABCB1, KPNA1, HNF1A, PDE6H, F2RL1, ZNF157, GHRHR, NPAS2, OR2B6, ADAM20, LDB3, CAMK4, CDR1, PSD, ATP4B, MPP3, TENM4, CCN6, SLC14A2,
PCDHB17P, ARFGEF2, GPR15, SIX6, CTSB, RAD51D, HOXC11, GLRA3, MAP2, CPB2, PTPRR, RNF24, DMD, STAC, ITGBL1, CDH8, CCR3, HTR1E, CA3, PHOX2B, ZNF132, KLRC4, GPR19, BRD4, MYT1,
HCRTR2, LILRA4, POLR1HASP, MAGEA9, CAMTA1, LILRA1, SERPINA4, NHEJ1, PRPS1L1, ADRB1, PART1, DMPK, LECT2, FAM153B, ATF6B, NR3C2, CBLN1, TANC2, ATP2B2, SLC17A1, MLLT10, AMMECR1, PVR, TLL1, IL7,
SEMA6A, B4GALT6, OTC, EDIL3, FOSL1, NTNG2, RB1CC1, NPFF, CEP162, MYH2, PDE6A, GPR18, SRPK3, GCM1, SLC4A4, MAP2K7, ZBTB40, SLC17A3, BRINP3, FGA, REPS2, IFNA10, RORB, DDI2, ANXA10,
NR1I2, FSHR, LRP4, IFNA2, IFNA14, ZNF202, CYP2E1, SLC15A1, TRIO, OR7A5, SOX11, IFNA1, DGCR5, GRIK1, TACC2, MC5R, ST8SIA1, ATXN3, KRT2, COL19A1, LGI1, HOXB7, SPAG11B, ZBTB14, DRD1,
DAZL, IFNW1, PRKCA, UBE4B, MPZL1, PTPN20, GNG4, IPO9, ADAMTSL3, AKAP3, SLC6A2, CADM4, PLPPR4, SMYD3, LRP6, RREB1, PSG1, IL4, ATP8A2, CRHR1, MDM2, RXRG, TNK1, TBX19, CLCN3,
DNAJC22, SLC46A3, GPD2, SPRR2C, CMKLR2, RYR3, EDN3, HSD3B2, PHF10, CDC73, USP46, TNIK, ZSCAN26, SUPT3H, COL8A1, GJB5, APOBEC1, CHRNB4, PCM1, LPAR4, SPA17, SOCS6, PLXNA3, NEB, GPR171,
JRKL, SULT4A1, TSHB, TTTY1, TBXT, FZD5, GABRB2, MINDY2, RBBP7, KRT34, ATF2, P2RY10, MAGEA8, PPM1E, PAX6
